# 19737411-Table1

Organism: Homo sapiens
Source: Harmonizome dataset GeneSigDB Published Gene Signatures
Set type: PubMedID
Association: gene-PubMedID associations by PubMedID of publication reporting gene signature
Measurement: association by data aggregation

Genes (10):
- PARD3 (par-3 family cell polarity regulator)
- EIF5 (eukaryotic translation initiation factor 5)
- CLPTM1 (CLPTM1 regulator of GABA type A receptor forward trafficking)
- ANKRD28 (ankyrin repeat domain 28)
- PDS5B (PDS5 cohesin associated factor B)
- TTLL7 (tubulin tyrosine ligase like 7)
- AFF3 (ALF transcription elongation factor 3)
- VRK3 (VRK serine/threonine kinase 3)
- GTPBP2 (GTP binding protein 2)
- AGO2 (argonaute RISC catalytic component 2)

Study: PMID:19737411
Link: http://genesigdb.org/genesigdb/signaturedetail.jsp?signatureId=19737411-Table1
